microRNA set: metanephric glomerulus vasculature development (GO:0072239)
Species: Homo sapiens
Database: miEAA, GO Annotations indirect mature

microRNAs (4):
hsa-miR-451a hsa-miR-21-5p hsa-miR-93-5p hsa-miR-200c-3p
